# RUNX2

Organism: Homo sapiens
Source: miEAA, NPInter mature

microRNAs (22):
- hsa-miR-139-3p
- hsa-miR-148b-3p
- hsa-miR-16-2-3p
- hsa-miR-192-3p
- hsa-miR-195-3p
- hsa-miR-204-5p
- hsa-miR-211-5p
- hsa-miR-2114-3p
- hsa-miR-301a-3p
- hsa-miR-301b-3p
- hsa-miR-30b-3p
- hsa-miR-338-3p
- hsa-miR-365a-3p
- hsa-miR-376a-3p
- hsa-miR-376b-3p
- hsa-miR-4251
- hsa-miR-433-3p
- hsa-miR-505-3p
- hsa-miR-556-3p
- hsa-miR-582-3p
- hsa-miR-656-3p
- hsa-miR-889-3p
